Phenotype: Long phalanx of finger
Species: Homo sapiens
Database: Human Phenotype Ontology gene annotations
Description: Increased length of multiple or a single phalanx of finger.
Identifier: HP:0006155
Synonyms: Long finger bone
Parent terms: is a Abnormal finger phalanx morphology
Child terms with annotated genes: Long proximal phalanx of finger (1)

Genes with this phenotype in their diseases (2):
- FLNA (filamin A): frontometaphyseal dysplasia 1 (OMIM:305620)
- NSD1 (nuclear receptor binding SET domain protein 1): Sotos syndrome (OMIM:117550, 1/3)

Further genes annotated to more specific terms (1):
- KIF22 (kinesin family member 22)
